CXorf66 (Homo sapiens): relations recorded in curated interaction databases

CXorf66 interacts with ANAPC1 (BioGRID) [PMID 33961781]; ANAPC4 (BioGRID) [PMID 33961781]; ANKRD50 (BioGRID) [PMID 33961781]; AQP6 (IntAct/BioGRID) [PMID 32296183]; ASPH (IntAct/BioGRID) [PMID 32296183]; CALHM4 (BioGRID) [PMID 33961781]; CALML3 (BioGRID) [PMID 33961781]; CRYBG1 (BioGRID) [PMID 33961781]; DSG4 (BioGRID) [PMID 33961781]; DUSP14 (BioGRID) [PMID 33961781]; EMD (IntAct/BioGRID) [PMID 32296183]; ERGIC3 (IntAct/BioGRID) [PMID 32296183]; H3-7 (BioGRID) [PMID 33961781]; HEPHL1 (BioGRID) [PMID 33961781]; LAT (IntAct/BioGRID) [PMID 32296183]; LGALS3 (BioGRID) [PMID 33961781]; LRP4 (BioGRID) [PMID 33961781]; LRRC15 (BioGRID) [PMID 33961781]; LYG2 (BioGRID) [PMID 33961781]; MAPK9 (BioGRID) [PMID 33961781]; MTHFR (BioGRID) [PMID 33961781]; POMGNT1 (IntAct/BioGRID) [PMID 32296183]; PPP2CA (BioGRID) [PMID 33961781]; PRUNE1 (BioGRID) [PMID 33961781]; RPRM (IntAct/BioGRID) [PMID 32296183].
CXorf66 interacts with RTP2 (IntAct/BioGRID) [PMID 32296183]; S100A3 (BioGRID) [PMID 33961781]; SELENBP1 (BioGRID) [PMID 33961781]; SERPINB5 (BioGRID) [PMID 33961781]; STX10 (IntAct/BioGRID) [PMID 32296183]; TMEM31 (BioGRID) [PMID 32296183]; TMX2 (IntAct/BioGRID) [PMID 32296183]; TRIM29 (BioGRID) [PMID 33961781]; VSIG8 (BioGRID) [PMID 33961781]; YIPF6 (IntAct/BioGRID) [PMID 32296183].